Organism: Mus musculus
Source: CellMarker 2.0
Tissue: Bone marrow
Condition: normal

Marker genes (3):
- Cd3e (CD3 antigen, epsilon polypeptide): experiment (PMID 34795279)
- Cd4 (CD4 antigen): experiment (PMID 34435359)
- Il17a (interleukin 17A): reported as IL-17; review (PMID 35178050)

Cell type: CD4+ T cell, Bone marrow
Cell Ontology: CL:0000624
Papers: LncRNA00492 is required for marginal zone B-cell development. Immunology 2021 (PMID 34435359) | Follicular T cells are clonally and transcriptionally distinct in B cell-driven mouse autoimmune disease. Nature communications 2021 (PMID 34795279) | CCR6 and CXCR6 Identify the Th17 Cells With Cytotoxicity in Experimental Autoimmune Encephalomyelitis. Frontiers in immunology 2022 (PMID 35178050)
